Organism: Mus musculus
Source: DoRothEA, low-confidence levels D and E
Confidence scale: A (highest, curated) to E (lowest, predicted from motifs or co-expression)

Confidence E, positive mode of regulation (183):
Mrc2, Cd47, Sgsh, Ankdd1a, Eme1, Ccl19, Rhoj, Ccdc188, Creg2, Sphk1, Dnah1, Clec2i, Il4i1, Clec2e, Elk3, Adam12, Scarf2, Eml3, Rint1, Ccl21b, Ifi44l, Adamtsl1, Paqr6, Fcrl6, Fam3c,
Pml, Trex2, Rcn3, Ccl21a, Kif21b, Iqsec3, Pld2, Hgsnat, Sfrp2, Cdh11, Galnt16, Nav3, Muc1, Pstpip2, Slc25a37, Sapcd1, Eef1akmt2, Pou2af3, Slc4a8, Gsap, Trpc1, Mxra8, Slc8b1, Lzts1, Gpr173,
Eeig2, Thbs2, Zfp469, Mcub, Sting1, Ptges, Plk2, Alpk2, Sec14l2, Uaca, Il15, Cip2a, Nlrp1b, Idua, Ttll3, Cpxm1, Dpy19l3, Ptk7, Clec2h, Crabp2, Dchs1, D630003M21Rik, Galnt12, Prrx2, Azin2,
Nme8, Col1a1, Clec2g, Odf2l, Dzip1l, Islr, Msto1, Col15a1, Pak3, Hapln3, Olfml1, Lima1, Il34, Cygb, Stat4, Haus7, Nlrp3, Cpne5, Rbis, Ly6e, Nlgn3, Coro7, Moxd1, Capn5, Polr2f,
Zmynd15, Lgals3, Pthlh, Nlrp1a, Dock6, Adamts14, Ca5b, Cenph, Strada, Lrrc17, Haao, Adat2, Clstn3, Traf5, Cdx1, Fmo1, Bdh2, Stmn3, Cdh8, Prrx1, Mei1, Fchsd1, Limd2, Pcolce, Lama4,
Ccdc191, Parp2, Adam28, Upp1, Prdm5, Rgs22, Eola1, Trappc6a, Pcnx2, Kif1c, Tnfaip2, Tdo2, Tshz3, Cfap221, Hdc, Slc23a2, Wdr54, Col5a2, Ccl21c, Frmd6, Col18a1, Grm2, Mlkl, Mmp11, Ccl21d,
Cthrc1, Parp14, Ifi44, Cfap119, Il17rd, Phldb1, Fbxo36, Npc2, Prph, Cnih3, Fap, Hic1, Slc17a9, Taf7l2, Lum, Lsp1, Csmd3, Prrg3, Taf7l, Plekhg2, Chaf1b, Gramd1c, Odad2, Parpbp, Clec2d,
Ccdc80, Mthfd1l, Slc13a3, Piezo2, Slc4a5, Crabp1, Rhbdf1, Sema5a

Transcription factor: Rfx8 (regulatory factor X 8)
